Organism: Rattus norvegicus
Source: Gene Ontology annotations
Aspect: molecular function
Evidence codes: IBA biological aspect of ancestor; IDA direct assay; IEA electronic annotation; IMP mutant phenotype; ISO sequence orthology

Genes annotated directly (8):
- Abcc2 (ATP binding cassette subfamily C member 2): enables, ISO
- Abcg1 (ATP binding cassette subfamily G member 1): enables, ISO
- Lrp6 (LDL receptor related protein 6): enables, ISO
- Slc17a3 (solute carrier family 17 member 3): enables, IBA; IEA; ISO
- Slc22a19 (solute carrier family 22, member 19): enables, IEA; ISO
- Slc22a2 (solute carrier family 22 member 2): enables, IMP (occurs in epithelial cell of proximal tubule; has input ochratoxin A) PMID:30120945; ISO
- Slc22a3 (solute carrier family 22 member 3): enables, IDA PMID:12411423; IDA PMID:9830022
- Slc7a8 (solute carrier family 7 member 8): enables, IEA; ISO

Shown not to apply (2):
- Lrp5 (LDL receptor related protein 5): enables, ISO
- Lrp6 : enables, ISO

GO term: toxin transmembrane transporter activity
Enables the transfer of a toxin from one side of a membrane to the other. A toxin is a poisonous compound (typically a protein) that is produced by cells or organisms and that can cause disease when introduced into the body or tissues of an organism.
Identifier: GO:0019534
Parent terms: is a transmembrane transporter activity
